# Galactosemias

Organism: Mus musculus
Source: miEAA, MNDR precursor

microRNAs (12):
- mmu-mir-101a
- mmu-mir-155
- mmu-mir-182
- mmu-mir-196b
- mmu-mir-27a
- mmu-mir-295
- mmu-mir-32
- mmu-mir-335
- mmu-mir-411
- mmu-mir-503
- mmu-mir-872
- mmu-mir-880
